Organism: Homo sapiens
Source: HumanCyc, ConsensusPathDB

Genes (2):
CTH, CBS

Pathway: hydrogen sulfide biosynthesis (trans-sulfuration)
